Phenotype: decreased ventral ectodermal ridge size
Species: Mus musculus
Database: Mouse Genome Informatics, Mammalian Phenotype annotations of single-gene genotypes
Description: reduced size of the morphologically distinct group of ectodermal cells that serves as an important signaling center in the mouse tail-bud following completion of gastrulation, and contains progenitor cells that contribute to the ventral midline ectoderm of the tail
Identifier: MP:0012714
Synonyms: decreased VER size; reduced ventral ectodermal ridge size; reduced VER size
Parent terms: is a abnormal ventral ectodermal ridge morphology

Genes whose perturbation gives this phenotype (2):
- Wnt3a (WNT family member 3A): Wnt3a<vt>/Wnt3a<vt>
- T (brachyury, T-box transcription factor T): T/T<+> PMID:13575656
